microRNA set: RGS5
Species: Homo sapiens
Database: miEAA, NPInter mature

microRNAs (85):
hsa-miR-1257, hsa-miR-576-3p, hsa-miR-20a-3p, hsa-miR-664a-3p, hsa-miR-219a-2-3p, hsa-miR-369-3p, hsa-miR-22-3p, hsa-miR-4305, hsa-miR-587, hsa-miR-15b-3p, hsa-miR-3143, hsa-miR-130a-3p, hsa-miR-539-5p, hsa-miR-424-3p, hsa-miR-4261, hsa-miR-16-1-3p, hsa-miR-2052, hsa-miR-15a-3p, hsa-miR-34c-3p, hsa-miR-2054, hsa-miR-374a-3p, hsa-miR-590-3p, hsa-miR-574-3p, hsa-miR-224-3p, hsa-miR-23a-3p,
hsa-miR-302c-3p, hsa-miR-513c-5p, hsa-miR-494-3p, hsa-miR-107, hsa-miR-577, hsa-miR-663a, hsa-miR-103b, hsa-miR-381-3p, hsa-miR-380-3p, hsa-miR-374b-3p, hsa-miR-155-3p, hsa-miR-103a-2-5p, hsa-miR-320c, hsa-miR-1279, hsa-miR-589-3p, hsa-miR-3123, hsa-miR-4311, hsa-miR-573, hsa-miR-514b-3p, hsa-miR-302d-3p, hsa-miR-936, hsa-miR-541-3p, hsa-miR-602, hsa-miR-190a-5p, hsa-miR-7-1-3p,
hsa-miR-3163, hsa-miR-205-3p, hsa-miR-520f-3p, hsa-miR-16-2-3p, hsa-miR-556-3p, hsa-miR-3192-5p, hsa-miR-1283, hsa-miR-513a-3p, hsa-miR-124-3p, hsa-miR-4429, hsa-miR-190b-5p, hsa-miR-300, hsa-miR-544a, hsa-miR-516b-3p, hsa-miR-7-2-3p, hsa-miR-599, hsa-miR-302b-3p, hsa-miR-218-1-3p, hsa-miR-3173-3p, hsa-miR-320b, hsa-miR-516a-3p, hsa-miR-320a-3p, hsa-miR-195-3p, hsa-miR-578, hsa-miR-148b-3p,
hsa-miR-708-3p, hsa-miR-4318, hsa-miR-23b-3p, hsa-miR-497-3p, hsa-miR-568, hsa-miR-485-3p, hsa-miR-1908-5p, hsa-miR-320d, hsa-miR-187-3p, hsa-miR-135a-3p
